Organism: Homo sapiens
Source: miEAA, miRWalk GO mature

microRNAs (7):
hsa-miR-124-3p hsa-miR-335-5p hsa-miR-215-5p hsa-miR-192-5p hsa-miR-30a-5p hsa-miR-16-5p hsa-miR-30e-3p

microRNA set: GO0031232 extrinsic to external side of plasma membrane
